small incus
Mus musculus, Mouse Genome Informatics, Mammalian Phenotype annotations of single-gene genotypes

reduced size of the anvil-shaped, central bone of the three auditory ossicles which articulates with the head of the malleus anteromedially and the stapes inferomedially

Identifier: MP:0030106
Synonyms: decreased incus size; reduced incus size
Parent terms: is a abnormal incus morphology; is a small middle ear ossicles
Child terms with annotated genes: incus hypoplasia (2)

Genes whose perturbation gives this phenotype (2):
- Gdf6 (growth differentiation factor 6): Gdf6<tm1Kng>/Gdf6<tm1Kng> PMID:12606286
- Scube3 (signal peptide, CUB domain, EGF-like 3): Scube3<m1Mhda>/Scube3<m1Mhda> PMID:27815347

Further genes annotated to more specific terms (2):
Fgfr1, Tbx1
